# LINC00961 (small regulatory polypeptide of amino acid response)

Organism: Homo sapiens
Source: LncTarD

Negatively regulated targets (2):
- CDH2 (cadherin 2): Renal cell carcinoma, epithelial to mesenchymal transition(-);cancer progression(-); PMID 30367453
- SNAI2 (snail family transcriptional repressor 2): Renal cell carcinoma, epithelial to mesenchymal transition(-);cancer progression(-); PMID 30367453
